GO term: oxidoreductase activity, acting on the CH-NH2 group of donors, NAD or NADP as acceptor
Species: Gallus gallus
Database: Gene Ontology annotations
Description: Catalysis of an oxidation-reduction (redox) reaction in which a CH-NH2 group acts as a hydrogen or electron donor and reduces NAD+ or NADP.
Identifier: GO:0016639
Parent terms: is a oxidoreductase activity, acting on the CH-NH2 group of donors
Child terms with annotated genes: amino-acid dehydrogenase [NAD(P)+] activity (3)
Aspect: molecular function
Evidence codes: IEA electronic annotation

Genes annotated directly (1):
- GLUD2 (glutamate dehydrogenase 2): enables, IEA

Further genes annotated to more specific terms (2):
ASPDH GLDC
